GO term: U2-type spliceosomal complex
Species: Candida dubliniensis CD36
Database: Gene Ontology annotations
Description: Any spliceosomal complex that forms during the splicing of a messenger RNA primary transcript to excise an intron that has canonical consensus sequences near the 5' and 3' ends.
Identifier: GO:0005684
Synonyms: major (U2-type) spliceosomal complex; major spliceosomal complex
Parent terms: is a spliceosomal complex
Child terms with annotated genes: commitment complex (1); U2-type prespliceosome (2)
Aspect: cellular component
Evidence codes: IEA electronic annotation

Genes annotated directly: part of, IEA (4):
BUD31, CD36_64430, CD36_80120, CD36_81480

Further genes annotated to more specific terms (2):
CD36_17600 TRY2
